ZNF467 (Homo sapiens): relations recorded in curated interaction databases

ZNF467 interacts with BAZ1A (BioGRID) [PMID 33961781]; BBX (BioGRID) [PMID 33961781]; BLM (BioGRID) [PMID 33961781]; BMS1 (BioGRID) [PMID 33961781]; BUD13 (BioGRID) [PMID 33961781]; C8orf33 (BioGRID) [PMID 33961781]; CCDC137 (BioGRID) [PMID 33961781]; CEBPZ (BioGRID) [PMID 33961781]; CENPU (BioGRID) [PMID 33961781]; CENPV (BioGRID) [PMID 33961781]; DDX24 (BioGRID) [PMID 33961781]; DDX27 (BioGRID) [PMID 33961781]; DDX31 (BioGRID) [PMID 33961781]; DDX51 (BioGRID) [PMID 33961781]; DDX54 (BioGRID) [PMID 33961781]; DDX55 (BioGRID) [PMID 33961781]; DHX30 (BioGRID) [PMID 33961781]; DHX57 (BioGRID) [PMID 33961781]; DPPA4 (BioGRID) [PMID 26687479]; EBNA1BP2 (BioGRID) [PMID 33961781]; FBXO11 (BioGRID) [PMID 33961781]; FLT1 (BioGRID) [PMID 33961781]; FTSJ3 (BioGRID) [PMID 33961781]; FYTTD1 (BioGRID) [PMID 33961781]; GNL2 (BioGRID) [PMID 33961781].
ZNF467 interacts with GNL3L (BioGRID) [PMID 33961781]; GTPBP10 (BioGRID) [PMID 33961781]; GTPBP2 (BioGRID) [PMID 33961781]; GTPBP4 (BioGRID) [PMID 33961781]; GZF1 (BioGRID) [PMID 33961781]; H1-6 (BioGRID) [PMID 33961781]; HNRNPLL (BioGRID) [PMID 33961781]; KRI1 (BioGRID) [PMID 33961781]; KRTAP12-3 (IntAct/BioGRID) [PMID 32296183]; L3MBTL2 (IntAct/BioGRID) [PMID 32296183]; LENG8 (BioGRID) [PMID 33961781]; LMO4 (IntAct/BioGRID) [PMID 32296183]; MRPL24 (BioGRID) [PMID 33961781]; MRPL28 (BioGRID) [PMID 33961781]; MRPL32 (BioGRID) [PMID 33961781]; MRPS18C (BioGRID) [PMID 33961781]; MRPS21 (BioGRID) [PMID 33961781]; MRPS31 (BioGRID) [PMID 33961781]; MRPS35 (BioGRID) [PMID 33961781]; MRPS5 (BioGRID) [PMID 33961781]; MRPS7 (BioGRID) [PMID 33961781]; MRPS9 (BioGRID) [PMID 33961781]; MTERF1 (BioGRID) [PMID 33961781]; NANOG (BioGRID) [PMID 26687479]; NAT10 (BioGRID) [PMID 33961781].
ZNF467 interacts with NEPRO (BioGRID) [PMID 33961781]; NGDN (BioGRID) [PMID 33961781]; NKRF (BioGRID) [PMID 33961781]; NKTR (BioGRID) [PMID 33961781]; NMNAT1 (BioGRID) [PMID 33961781]; NOA1 (BioGRID) [PMID 33961781]; NOC2L (BioGRID) [PMID 33961781]; NOC4L (BioGRID) [PMID 33961781]; NOL10 (BioGRID) [PMID 33961781]; NOP14 (BioGRID) [PMID 33961781]; NOP2 (BioGRID) [PMID 33961781]; NSA2 (BioGRID) [PMID 33961781]; NSD1 (BioGRID) [PMID 33961781]; NSD2 (BioGRID) [PMID 33961781]; NUDT12 (BioGRID) [PMID 33961781]; NVL (BioGRID) [PMID 33961781]; PATZ1 (BioGRID) [PMID 33961781]; PDCD11 (BioGRID) [PMID 33961781]; PELP1 (BioGRID) [PMID 33961781]; PIP5K1A (BioGRID) [PMID 33961781]; POLR1E (BioGRID) [PMID 33961781]; POLR1G (BioGRID) [PMID 33961781]; POLRMT (BioGRID) [PMID 33961781]; POP4 (BioGRID) [PMID 33961781]; POU5F1 (BioGRID) [PMID 26687479].
ZNF467 interacts with PRKRA (BioGRID) [PMID 33961781]; PRP4K (BioGRID) [PMID 33961781]; PURB (BioGRID) [PMID 33961781]; PUSL1 (BioGRID) [PMID 33961781]; PWP2 (BioGRID) [PMID 33961781]; RBAK (BioGRID) [PMID 33961781]; RBM28 (BioGRID) [PMID 33961781]; REXO4 (BioGRID) [PMID 33961781]; RIOX2 (BioGRID) [PMID 33961781]; RNF113A (BioGRID) [PMID 35819319]; RNF4 (BioGRID) [PMID 29180619]; RPF1 (BioGRID) [PMID 33961781]; RPF2 (BioGRID) [PMID 33961781]; RPL26L1 (BioGRID) [PMID 33961781]; RPL5 (BioGRID) [PMID 33961781]; RPS26P11 (BioGRID) [PMID 33961781]; RRP12 (BioGRID) [PMID 33961781]; RRP8 (BioGRID) [PMID 33961781]; RSBN1 (BioGRID) [PMID 33961781]; RSBN1L (BioGRID) [PMID 33961781]; RSL24D1 (BioGRID) [PMID 33961781]; SMARCA1 (BioGRID) [PMID 33961781]; SRBD1 (BioGRID) [PMID 33961781]; SRRM1 (BioGRID) [PMID 33961781]; STAT1 (HPRD) [PMID 12426389].
ZNF467 interacts with STAT3 (HPRD) [PMID 12426389]; STAT4 (HPRD) [PMID 12426389]; STAU1 (BioGRID) [PMID 33961781]; STAU2 (BioGRID) [PMID 33961781]; STN1 (BioGRID) [PMID 33961781]; STRBP (BioGRID) [PMID 33961781]; TAF1A (BioGRID) [PMID 33961781]; TAF1B (BioGRID) [PMID 33961781]; TAF1C (BioGRID) [PMID 33961781]; TAF1D (BioGRID) [PMID 33961781]; TEX10 (BioGRID) [PMID 33961781]; TFB1M (BioGRID) [PMID 33961781]; TGS1 (BioGRID) [PMID 33961781]; THAP12 (BioGRID) [PMID 33961781]; TLE5 (IntAct/BioGRID) [PMID 32296183]; TOE1 (BioGRID) [PMID 33961781]; TRIM25 (BioGRID) [PMID 29117863]; TRIM71 (BioGRID) [PMID 33961781]; TRMT1L (BioGRID) [PMID 33961781]; TSPYL2 (BioGRID) [PMID 33961781]; TTF1 (BioGRID) [PMID 33961781]; TUT7 (BioGRID) [PMID 33961781]; TWNK (BioGRID) [PMID 33961781]; UHRF1 (BioGRID) [PMID 33961781]; URB1 (BioGRID) [PMID 33961781].
ZNF467 interacts with URB2 (BioGRID) [PMID 33961781]; USP36 (BioGRID) [PMID 33961781]; WDR3 (BioGRID) [PMID 33961781]; WDR36 (BioGRID) [PMID 33961781]; YTHDC2 (BioGRID) [PMID 33961781]; ZBTB24 (BioGRID) [PMID 33961781]; ZC3H10 (BioGRID) [PMID 33961781]; ZC3HAV1 (BioGRID) [PMID 33961781]; ZCCHC17 (BioGRID) [PMID 33961781]; ZCCHC7 (BioGRID) [PMID 33961781]; ZFC3H1 (BioGRID) [PMID 33961781]; ZFP30 (BioGRID) [PMID 33961781]; ZFP62 (BioGRID) [PMID 33961781]; ZKSCAN8 (BioGRID) [PMID 33961781]; ZNF100 (BioGRID) [PMID 33961781]; ZNF101 (BioGRID) [PMID 33961781]; ZNF107 (BioGRID) [PMID 33961781]; ZNF121 (BioGRID) [PMID 33961781]; ZNF16 (BioGRID) [PMID 33961781]; ZNF184 (BioGRID) [PMID 33961781]; ZNF211 (BioGRID) [PMID 33961781]; ZNF22 (BioGRID) [PMID 33961781]; ZNF254 (BioGRID) [PMID 33961781]; ZNF317 (BioGRID) [PMID 33961781]; ZNF320 (BioGRID) [PMID 33961781].
ZNF467 interacts with ZNF324 (BioGRID) [PMID 33961781]; ZNF346 (BioGRID) [PMID 33961781]; ZNF354A (BioGRID) [PMID 33961781]; ZNF397 (BioGRID) [PMID 33961781]; ZNF445 (BioGRID) [PMID 33961781]; ZNF451 (BioGRID) [PMID 32296183]; ZNF48 (BioGRID) [PMID 33961781]; ZNF480 (BioGRID) [PMID 33961781]; ZNF483 (BioGRID) [PMID 33961781]; ZNF512 (BioGRID) [PMID 33961781]; ZNF574 (BioGRID) [PMID 33961781]; ZNF587B (BioGRID) [PMID 33961781]; ZNF624 (BioGRID) [PMID 33961781]; ZNF629 (BioGRID) [PMID 33961781]; ZNF668 (BioGRID) [PMID 33961781]; ZNF689 (BioGRID) [PMID 33961781]; ZNF721 (BioGRID) [PMID 33961781]; ZNF724 (BioGRID) [PMID 33961781]; ZNF761 (BioGRID) [PMID 33961781]; ZNF765 (BioGRID) [PMID 33961781]; ZNF768 (BioGRID) [PMID 33961781]; ZNF770 (BioGRID) [PMID 33961781]; ZNF791 (BioGRID) [PMID 33961781]; ZNF813 (BioGRID) [PMID 33961781]; ZNF845 (BioGRID) [PMID 33961781].
ZNF467 interacts with ZNF92 (BioGRID) [PMID 33961781]; ZSCAN21 (BioGRID) [PMID 33961781].